# cofactor transport

Organism: Mus musculus
Source: miEAA, miRPathDB GO Biological process mature

microRNAs (1):
mmu-miR-141-3p
